Organism: Danio rerio
Source: Gene Ontology annotations
Aspect: molecular function
Evidence codes: IEA electronic annotation

Genes annotated directly (1):
- tpp2 (tripeptidyl peptidase 2): enables, IEA

Further genes annotated to more specific terms (59):
- dpp9 (dipeptidyl peptidase 9)
- agbl5 (AGBL carboxypeptidase 5)
- metap2a (methionyl aminopeptidase 2a)
- npepps (aminopeptidase puromycin sensitive)
- metap1d (methionyl aminopeptidase type 1D (mitochondrial))
- xpnpep2 (X-prolyl aminopeptidase (aminopeptidase P) 2, membrane-bound)
- anpeplb (alanyl aminopeptidase, membrane like b)
- ace2 (angiotensin converting enzyme 2)
- cpxm1a (carboxypeptidase X, M14 family member 1a)
- dnpep (aspartyl aminopeptidase)
- fap (fibroblast activation protein, alpha)
- lnpep (leucyl and cystinyl aminopeptidase)
- prcp (prolylcarboxypeptidase (angiotensinase C))
- cpa6 (carboxypeptidase A6)
- cpb1 (carboxypeptidase B1 (tissue))
- pm20d1.2 (peptidase M20 domain containing 1, tandem duplicate 2)
- cpa2 (carboxypeptidase A2 (pancreatic))
- agbl1 (AGBL carboxypeptidase 1)
- cpdb (carboxypeptidase D, b)
- erap1a (endoplasmic reticulum aminopeptidase 1a)
- xpnpep1 (X-prolyl aminopeptidase (aminopeptidase P) 1, soluble)
- mindy2 (MINDY lysine 48 deubiquitinase 2)
- trhde.2 (thyrotropin releasing hormone degrading enzyme, tandem duplicate 2)
- metap1 (methionyl aminopeptidase 1)
- dpep1 (dipeptidase 1)
- tpp1 (tripeptidyl peptidase I)
- aopep (aminopeptidase O (putative))
- cpxm1b (carboxypeptidase X, M14 family member 1b)
- dpp7 (dipeptidyl peptidase 7)
- prss59 (serine protease 59, putative)
- agbl4 (AGBL carboxypeptidase 4)
- si:dkey-69o16.5 (si:dkey-69o16.5)
- cpda (carboxypeptidase D, a)
- agbl2 (AGBL carboxypeptidase 2)
- cpb2 (carboxypeptidase B2 (plasma))
- lap3 (leucine aminopeptidase 3)
- cndp1 (carnosine dipeptidase 1)
- ermp1 (endoplasmic reticulum metallopeptidase 1)
- enpep (glutamyl aminopeptidase)
- agtpbp1 (ATP/GTP binding carboxypeptidase 1)
- si:ch211-122f10.4 (si:ch211-122f10.4)
- hpn (hepsin)
- ace (angiotensin I converting enzyme (peptidyl-dipeptidase A) 1)
- cpxm2 (carboxypeptidase X, M14 family member 2)
- actmap (actin maturation protease)
- apeh1 (acylaminoacyl-peptide hydrolase 1)
- scrn2 (secernin 2)
- vash1 (vasohibin 1)
- trhde.1 (thyrotropin releasing hormone degrading enzyme, tandem duplicate 1)
- dpep2 (dipeptidase 2)
- nr1h3 (nuclear receptor subfamily 1, group H, member 3)
- cpo (carboxypeptidase O)
- erap1b (endoplasmic reticulum aminopeptidase 1b)
- mindy1 (MINDY lysine 48 deubiquitinase 1)
- cpz (carboxypeptidase Z)
- rnpepl1 (arginyl aminopeptidase like 1)
- zgc:153913 (zgc:153913)
- scrn3 (secernin 3)
- cndp2 (carnosine dipeptidase 2)

GO term: exopeptidase activity
Catalysis of the hydrolysis of a peptide bond not more than three residues from the N- or C-terminus of a polypeptide chain, in a reaction that requires a free N-terminal amino group, C-terminal carboxyl group or both.
Identifier: GO:0008238
Parent terms: is a peptidase activity
Child terms with annotated genes: aminopeptidase activity (18); carboxypeptidase activity (24); metalloexopeptidase activity (39); dipeptidyl-peptidase activity (4); peptidyl-dipeptidase activity (2); dipeptidase activity (8); cysteine-type exopeptidase activity (4); serine-type exopeptidase activity (7)
